Set: syncytium
Species: Drosophila melanogaster
Database: FlyEnrichr library Anatomy GeneRIF
Set type: genes linked to the term through PubMed papers that mention both

Genes (13):
scrib Ten-m hiw bsk l(2)gl aPKC cnn Shmt Pten hop cno shakB Stat92E
